Phenotype: abnormal hair cortex morphology
Species: Mus musculus
Database: Mouse Genome Informatics, Mammalian Phenotype annotations of single-gene genotypes
Description: any structural anomaly in the spindle shaped cells of the hair shaft that contains keratin fibrils and matrix
Identifier: MP:0003811
Parent terms: is a abnormal hair shaft morphology
Child terms with annotated genes: abnormal hair cortex keratinization (4)

Genes whose perturbation gives this phenotype (6):
- Dsg4 (desmoglein 4): Dsg4<lah>/Dsg4<lah> PMID:8752833
- Foxn1 (forkhead box N1): Foxn1<nu>/Foxn1<nu> PMID:2288204
- Foxq1 (forkhead box Q1): Foxq1<sa-e1>/Foxq1<sa-e1> PMID:11309849
- Krt71 (keratin 71): Krt71<rco3>/Krt71<rco3> PMID:14632181
- olt (oligotriche): olt/olt PMID:19002527
- Sha (shaven): Sha/Sha

Further genes annotated to more specific terms (3):
- Egfr (epidermal growth factor receptor)
- Tgm3 (transglutaminase 3, E polypeptide)
- Tmem79 (transmembrane protein 79)
